# Mahvash disease

Organism: Xenopus laevis
Source: Alliance of Genome Resources disease annotations
Evidence codes: IEA electronic annotation

An endocrine pancreas disease characterized by pancreatic alpha cell hyperplasia, pancreatic neuroendocrine tumors and increased serum glucagon levels that has material basis in homozygous or compound heterozygous inactivating mutation of the GCGR gene on chromosome 17q25.3.

Associated genes (1):
- gcgr.L (glucagon receptor L homeolog): implicated via orthology, IEA based on GCGR (Hsa)

Identifier: DOID:0112306
Synonyms: alpha-cell hyperplasia with glucagonemia; GCGR-RELATED CONDITION; GCGR-related hyperglucagonemia; MVAH; nesidioblastosis, alpha cell hyperplasia, microglucagonoma, and nonfunctioning islet cell tumor
Parent terms: is a autosomal recessive disease; is a endocrine pancreas disease
